# CACCAUC

Organism: Mus musculus
Source: miEAA, miRBase Seed family mature

microRNAs (1):
mmu-miR-6926-3p
